Organism: Xenopus laevis
Source: Gene Ontology annotations
Aspect: biological process
Evidence codes: ISS sequence or structural similarity

Genes annotated directly (1):
- blm.S (Bloom syndrome RecQ like helicase S homeolog): acts upstream of or within, ISS

Further genes annotated to more specific terms (108):
- nudt21.L (nudix hydrolase 21 L homeolog)
- kctd6.L (potassium channel tetramerization domain containing 6 L homeolog)
- krt78.6.L (keratin 78, gene 6 L homeolog)
- kcnd1.S (potassium channel, voltage gated Shal related subfamily D, member 1 S homeolog)
- crtc1.L (CREB regulated transcription coactivator 1 L homeolog)
- crtc3.L (CREB regulated transcription coactivator 3 L homeolog)
- kcnv2.L (potassium channel, voltage gated modifier subfamily V, member 2 L homeolog)
- jmjd6.S (jumonji domain containing 6 S homeolog)
- usp16.L (ubiquitin specific peptidase 16 L homeolog)
- cd74.L (CD74 molecule L homeolog)
- rbmx.S (RNA binding motif protein X-linked S homeolog)
- trpm3.S (transient receptor potential cation channel, subfamily M, member 3 S homeolog)
- kctd2.L (potassium channel tetramerization domain containing 2 L homeolog)
- kcna3.S (potassium channel, voltage gated shaker related subfamily A, member 3 S homeolog)
- tp63.L (tumor protein p63 L homeolog)
- kctd15.S (potassium channel tetramerization domain containing 15 S homeolog)
- kcna2.L (potassium channel, voltage gated shaker related subfamily A, member 2 L homeolog)
- kcnf1.L (potassium channel, voltage gated modifier subfamily F, member 1 L homeolog)
- ssbp1.L (single-stranded DNA binding protein 1, mitochondrial L homeolog)
- prps2.L (phosphoribosyl pyrophosphate synthetase 2 L homeolog)
- kctd1.L (potassium channel tetramerization domain containing 1 L homeolog)
- kctd16.L (potassium channel tetramerization domain containing 16 L homeolog)
- kcng2.S (potassium channel, voltage gated modifier subfamily G, member 2 S homeolog)
- vasp.L (vasodilator stimulated phosphoprotein L homeolog)
- kcng4.S (potassium channel, voltage gated modifier subfamily G, member 4 S homeolog)
- farsa.L (phenylalanyl-tRNA synthetase subunit alpha L homeolog)
- crtc2.S (CREB regulated transcription coactivator 2 S homeolog)
- kcna10.L (potassium channel, voltage gated shaker related subfamily A, member 10 L homeolog)
- ssbp1.S (single-stranded DNA binding protein 1, mitochondrial S homeolog)
- kctd12.S (potassium channel tetramerization domain containing 12 S homeolog)
- kcna1.L (potassium channel, voltage gated shaker related subfamily A, member 1 L homeolog)
- kctd6.S (potassium channel tetramerization domain containing 6 S homeolog)
- kcnd3.S (potassium channel, voltage gated Shal related subfamily D, member 3 S homeolog)
- fignl1.L (fidgetin-like 1 L homeolog)
- kcng2.L (potassium channel, voltage gated modifier subfamily G, member 2 L homeolog)
- tp53.L (tumor protein p53 L homeolog)
- tp73.S (tumor protein p73 S homeolog)
- kcna6.S (potassium channel, voltage gated shaker related subfamily A, member 6 S homeolog)
- prnp.S (prion protein S homeolog)
- kcns3.S (potassium voltage-gated channel, modifier subfamily S, member 3 S homeolog)
- kcng3.L (potassium channel, voltage gated modifier subfamily G, member 3 L homeolog)
- kctd2.S (potassium channel tetramerization domain containing 2 S homeolog)
- kcna5.L (potassium channel, voltage gated shaker related subfamily A, member 5 L homeolog)
- spast.S (spastin S homeolog)
- kcnf1.S (potassium channel, voltage gated modifier subfamily F, member 1 S homeolog)
- cpsf6.S (cleavage and polyadenylation specific factor 6 S homeolog)
- kcna2.S (potassium channel, voltage gated shaker related subfamily A, member 2 S homeolog)
- stk4.L (serine/threonine kinase 4 L homeolog)
- stk3.S (serine/threonine kinase 3 S homeolog)
- kcnd3.L (potassium channel, voltage gated Shal related subfamily D, member 3 L homeolog)
- kcnc3.L (potassium channel, voltage gated Shaw related subfamily C, member 3 L homeolog)
- kctd9.S (potassium channel tetramerization domain containing 9 S homeolog)
- spast.L (spastin L homeolog)
- kctd4.L (potassium channel tetramerization domain containing 4 L homeolog)
- kctd4.S (potassium channel tetramerization domain containing 4 S homeolog)
- tifa.S (TRAF-interacting protein with forkhead-associated domain S homeolog)
- nme3.L (NME/NM23 nucleoside diphosphate kinase 3 L homeolog)
- kcng3.S (potassium channel, voltage gated modifier subfamily G, member 3 S homeolog)
- samhd1.L (SAM domain and HD domain 1 L homeolog)
- tp73.L (tumor protein p73 L homeolog)
- krt78.8.L (keratin 78, gene 8 L homeolog)
- cd74.S (CD74 molecule S homeolog)
- kctd8.S (potassium channel tetramerization domain containing 8 S homeolog)
- kcnc1.S (potassium channel, voltage gated Shaw related subfamily C, member 1 S homeolog)
- kcna10.S (potassium channel, voltage gated shaker related subfamily A, member 10 S homeolog)
- kcnb2.S (potassium channel, voltage gated Shab related subfamily B, member 2 S homeolog)
- kcnb1.S (potassium channel, voltage gated Shab related subfamily B, member 1 S homeolog)
- kcnrg.L (potassium channel regulator L homeolog)
- nme3.S (NME/NM23 nucleoside diphosphate kinase 3 S homeolog)
- kctd18.L (potassium channel tetramerization domain containing 18 L homeolog)
- tp63.S (tumor protein p63 S homeolog)
- kcna7.L (potassium channel, voltage gated shaker related subfamily A, member 7 L homeolog)
- kctd9.L (potassium channel tetramerization domain containing 9 L homeolog)
- itln1.L (intelectin 1 L homeolog)
- trim72.L (tripartite motif containing 72, E3 ubiquitin protein ligase L homeolog)
- kctd7.S (potassium channel tetramerization domain containing 7 S homeolog)
- jmjd6.L (jumonji domain containing 6 L homeolog)
- kctd12.L (potassium channel tetramerization domain containing 12 L homeolog)
- evl.L (Enah/Vasp-like L homeolog)
- kcna1.S (potassium channel, voltage gated shaker related subfamily A, member 1 S homeolog)
- kctd5.L (potassium channel tetramerization domain containing 5 L homeolog)
- farsa.S (phenylalanyl-tRNA synthetase subunit alpha S homeolog)
- kctd14.S (potassium channel tetramerization domain containing 14 S homeolog)
- kcna6.L (potassium channel, voltage gated shaker related subfamily A, member 6 L homeolog)
- prnp.L (prion protein L homeolog)
- kctd3.L (potassium channel tetramerization domain containing 3 L homeolog)
- tnfaip1.L (TNF alpha induced protein 1 L homeolog)
- crtc3.S (CREB regulated transcription coactivator 3 S homeolog)
- kcna7.S (potassium channel, voltage gated shaker related subfamily A, member 7 S homeolog)
- grin2a.L (glutamate receptor, ionotropic, N-methyl D-aspartate 2A L homeolog)
- kcns1.L (potassium voltage-gated channel, modifier subfamily S, member 1 L homeolog)
- kcnc2.S (potassium channel, voltage gated Shaw related subfamily C, member 2 S homeolog)
- tdo2.L (tryptophan 2,3-dioxygenase L homeolog)
- kcng4.L (potassium channel, voltage gated modifier subfamily G, member 4 L homeolog)
- stk4.S (serine/threonine kinase 4 S homeolog)
- trpm3.L (transient receptor potential cation channel, subfamily M, member 3 L homeolog)
- kctd17.S (potassium channel tetramerization domain containing 17 S homeolog)
- evl.S (Enah/Vasp-like S homeolog)
- kctd15.L (potassium channel tetramerization domain containing 15 L homeolog)
- trpm6.L (transient receptor potential cation channel, subfamily M, member 6 L homeolog)
- kctd18.S (potassium channel tetramerization domain containing 18 S homeolog)
- trpm7.S (transient receptor potential cation channel subfamily M member 7 S homeolog)
- kcna3.L (potassium channel, voltage gated shaker related subfamily A, member 3 L homeolog)
- crtc1.S (CREB regulated transcription coactivator 1 S homeolog)
- kcnv1.L (potassium channel, voltage gated modifier subfamily V, member 1 L homeolog)
- kctd10.L (potassium channel tetramerization domain containing 10 L homeolog)
- shkbp1.L (SH3KBP1 binding protein 1 L homeolog)
- kcna4.S (potassium voltage-gated channel subfamily A member 4 S homeolog)

GO term: protein complex oligomerization
The process of creating protein oligomers, compounds composed of a small number, usually between three and ten, of component monomers; protein oligomers may be composed of different or identical monomers. Oligomers may be formed by the polymerization of a number of monomers or the depolymerization of a large protein polymer.
Identifier: GO:0051259
Synonyms: protein oligomer assembly; protein oligomer formation; protein oligomerization
Parent terms: is a protein-containing complex assembly
Child terms with annotated genes: protein hexamerization (7); protein homooligomerization (82); protein tetramerization (32); protein heterooligomerization (7); protein trimerization (2)
